Organism: Rattus norvegicus
Source: miEAA, miRWalk GO mature

microRNAs (3):
rno-miR-15a-5p, rno-miR-16-5p, rno-miR-322-5p

microRNA set: GO0007595 lactation
